# proVWX

Organism: Escherichia coli K-12
Source: iModulonDB, PRECISE 278
Method: independent component analysis of RNA-seq profiles; genes with weights of opposite sign move in opposite directions

Genes (4):
- proW (glycine betaine ABC transporter membrane subunit ProW): weight +0.196
- proX (glycine betaine ABC transporter periplasmic binding protein ProX): weight +0.187
- proV (glycine betaine ABC transporter ATP binding subunit ProV): weight +0.185
- kdpA (K(+) transporting P-type ATPase subunit KdpA): weight +0.133

Function: Glycine betaine transport
Category: Biological Enrichment
